LINC00654
Homo sapiens, Enrichr library lncHUB lncRNA Co-Expression

Set type: genes whose expression correlates most with the named gene across public RNA-seq samples
Resource: https://amp.pharm.mssm.edu/lnchub/

Genes (100):
- FITM2 (fat storage inducing transmembrane protein 2)
- UTP14C (UTP14C small subunit processome component)
- GZF1 (GDNF inducible zinc finger protein 1)
- ZNF81 (zinc finger protein 81)
- CCDC93 (CCC complex scaffolding subunit CCDC93)
- ZNF621 (zinc finger protein 621)
- ZNF808 (zinc finger protein 808)
- ZC3H12B (zinc finger CCCH-type containing 12B)
- RBM12B (RNA binding motif protein 12B)
- SMG1 (SMG1 nonsense mediated mRNA decay associated PI3K related kinase)
- TAF1 (TATA-box binding protein associated factor 1)
- APAF1 (apoptotic peptidase activating factor 1)
- ZNF518A (zinc finger protein 518A)
- VPS13C (vacuolar protein sorting 13 homolog C)
- SHPRH (SNF2 histone linker PHD RING helicase)
- EPC2 (enhancer of polycomb 2)
- ERCC6L2 (ERCC excision repair 6 like 2)
- USP9X (ubiquitin specific peptidase 9 X-linked)
- INO80D (INO80 complex subunit D)
- NHLRC3 (NHL repeat containing 3)
- NFAT5 (nuclear factor of activated T cells 5)
- DENND4C (DENN domain containing 4C)
- SATB2 (SATB homeobox 2)
- BCLAF3 (BCLAF1 and THRAP3 family member 3)
- NUFIP2 (nuclear FMR1 interacting protein 2)
- FNIP1 (folliculin interacting protein 1)
- CHD9 (chromodomain helicase DNA binding protein 9)
- SLC25A46 (solute carrier family 25 member 46)
- SNX13 (sorting nexin 13)
- MTMR6 (myotubularin related protein 6)
- ZNF41 (zinc finger protein 41)
- XPO4 (exportin 4)
- ARL13A (ARF like GTPase 13A)
- PTCD2 (pentatricopeptide repeat domain 2)
- USPL1 (ubiquitin specific peptidase like 1)
- MAVS (mitochondrial antiviral signaling protein)
- BLTP1 (bridge-like lipid transfer protein family member 1)
- N4BP2L2 (NEDD4 binding protein 2 like 2)
- ROCK2 (Rho associated coiled-coil containing protein kinase 2)
- KIDINS220 (kinase D interacting substrate 220)
- ZXDA (zinc finger X-linked duplicated A)
- BAZ2B (bromodomain adjacent to zinc finger domain 2B)
- AGO3 (argonaute RISC catalytic component 3)
- ZNF717 (zinc finger protein 717)
- BIRC6 (baculoviral IAP repeat containing 6)
- RUBCNL (rubicon like autophagy enhancer)
- PUS7L (pseudouridine synthase 7 like)
- HELZ (helicase with zinc finger)
- DIDO1 (death inducer-obliterator 1)
- VPS41 (VPS41 subunit of HOPS complex)
- PIKFYVE (phosphoinositide kinase, FYVE-type zinc finger containing)
- GPCPD1 (glycerophosphocholine phosphodiesterase 1)
- ZNF708 (zinc finger protein 708)
- PLCB4 (phospholipase C beta 4)
- USP12 (ubiquitin specific peptidase 12)
- ZNF619 (zinc finger protein 619)
- ZNF141 (zinc finger protein 141)
- TNPO1 (transportin 1)
- ZNF852 (zinc finger protein 852)
- GPATCH2L (G-patch domain containing 2 like)
- ALG11 (ALG11 alpha-1,2-mannosyltransferase)
- PDPK1 (3-phosphoinositide dependent protein kinase 1)
- ZBTB38 (zinc finger and BTB domain containing 38)
- RLIM (ring finger protein, LIM domain interacting)
- KMT2C (lysine methyltransferase 2C)
- PLEKHM3 (pleckstrin homology domain containing M3)
- HEPH (hephaestin)
- PRDM5 (PR/SET domain 5)
- PROX2 (prospero homeobox 2)
- ZNF445 (zinc finger protein 445)
- MTMR8 (myotubularin related protein 8)
- PARP4 (poly(ADP-ribose) polymerase family member 4)
- ZNF417 (zinc finger protein 417)
- ZKSCAN7 (zinc finger with KRAB and SCAN domains 7)
- AVL9 (AVL9 cell migration associated)
- ZNF573 (zinc finger protein 573)
- ANKRD61 (ankyrin repeat domain 61)
- ATP9A (ATPase phospholipid transporting 9A)
- MLXIP (MLX interacting protein)
- FRYL (FRY like transcription coactivator)
- ZNF510 (zinc finger protein 510)
- KMT2A (lysine methyltransferase 2A)
- NR2C2 (nuclear receptor subfamily 2 group C member 2)
- AKAP11 (A-kinase anchoring protein 11)
- ZNF660 (zinc finger protein 660)
- GCNT7 (glucosaminyl (N-acetyl) transferase family member 7)
- SUSD1 (sushi domain containing 1)
- USP37 (ubiquitin specific peptidase 37)
- TBC1D5 (TBC1 domain family member 5)
- CARF (calcium responsive transcription factor)
- NF1 (neurofibromin 1)
- ATRX (ATRX chromatin remodeler)
- GPALPP1 (GPALPP motifs containing 1)
- FNDC3A (fibronectin type III domain containing 3A)
- TAOK1 (TAO kinase 1)
- BPTF (bromodomain PHD finger transcription factor)
- GPATCH8 (G-patch domain containing 8)
- FKTN (fukutin)
- ZNF780B (zinc finger protein 780B)
- MBD5 (methyl-CpG binding domain protein 5)
